nicotinate-nucleotide adenylyltransferase activity
Pseudomonas aeruginosa PAO1, Gene Ontology annotations

Catalysis of the reaction: nicotinate beta-D-ribonucleotide + ATP + H+ = deamido-NAD+ + diphosphate.

Identifier: GO:0004515
Synonyms: ATP:nicotinate-nucleotide adenylyltransferase activity
Parent terms: is a adenylyltransferase activity
Aspect: molecular function
Evidence codes: IBA biological aspect of ancestor; IEA electronic annotation

Genes annotated directly (2):
- nadD (nicotinic acid mononucleotide adenylyltransferase): enables, IEA; IBA
- PA4917 (hypothetical protein): enables, IEA
